Organism: Danio rerio
Source: Gene Ontology annotations
Aspect: biological process
Evidence codes: IBA biological aspect of ancestor; IEA electronic annotation; ISS sequence or structural similarity

Genes annotated directly (5):
- rrm1 (ribonucleotide reductase M1 polypeptide): involved in, IEA
- twnk (twinkle mtDNA helicase): involved in, IBA; IEA
- polg (polymerase (DNA directed), gamma): involved in, IEA; IBA
- rnaseh1 (ribonuclease H1): involved in, IBA
- primpol (primase and polymerase (DNA-directed)): involved in, ISS; IBA

GO term: mitochondrial DNA replication
The process in which new strands of DNA are synthesized in the mitochondrion.
Identifier: GO:0006264
Synonyms: mtDNA replication; replication of mitochondrial DNA
Parent terms: is a DNA-templated DNA replication; is a mitochondrial DNA metabolic process
